resistance to chemicals: decreased (2,4-diacetylphloroglucinol)
Saccharomyces cerevisiae S288C, Saccharomyces Genome Database phenotype annotations

Parent terms: is a resistance to chemicals: decreased

Genes whose perturbation gives this phenotype (58):
- AIM10 (putative proline--tRNA ligase AIM10): null, systematic mutation set PMID:21193664
- ATP15 (F1F0 ATP synthase subunit epsilon): null, systematic mutation set PMID:21193664
- ATP4 (F1F0 ATP synthase subunit 4): null, systematic mutation set PMID:21193664
- ATP5 (F1F0 ATP synthase subunit 5): null, systematic mutation set PMID:21193664
- ATP7 (F1F0 ATP synthase subunit d): null, systematic mutation set PMID:21193664
- BST1 (Bst1p): null, systematic mutation set PMID:21193664
- CAX4 (dolichyldiphosphatase): null, systematic mutation set PMID:21193664
- CHO1 (CDP-diacylglycerol-serine O-phosphatidyltransferase): null, systematic mutation set PMID:21193664
- COQ2 (4-hydroxybenzoate octaprenyltransferase): null, systematic mutation set PMID:21193664
- COQ3 (hexaprenyldihydroxybenzoate methyltransferase): null, systematic mutation set PMID:21193664
- COR1 (ubiquinol--cytochrome-c reductase subunit COR1): null, systematic mutation set PMID:21193664
- COX11 (Cox11p): null, systematic mutation set PMID:21193664
- COX6 (cytochrome c oxidase subunit VI): null, systematic mutation set PMID:21193664
- COX7 (cytochrome c oxidase subunit VII): null, systematic mutation set PMID:21193664
- COX9 (cytochrome c oxidase subunit VIIa): null, systematic mutation set PMID:21193664
- CYT1 (ubiquinol--cytochrome-c reductase catalytic subunit CYT1): null, systematic mutation set PMID:21193664
- DIA4 (putative serine--tRNA ligase DIA4): null, systematic mutation set PMID:21193664
- DOT1 (histone methyltransferase DOT1): null, systematic mutation set PMID:21193664
- ELO2 (fatty acid elongase ELO2): null, systematic mutation set PMID:21193664
- ERG2 (C-8 sterol isomerase ERG2): null, systematic mutation set PMID:21193664
- ERG3 (C-5 sterol desaturase): null, systematic mutation set PMID:21193664
- ERG4 (delta(24(24(1)))-sterol reductase): null, systematic mutation set PMID:21193664
- ERG5 (C-22 sterol desaturase): null, systematic mutation set PMID:21193664
- KRE2 (alpha-1,2-mannosyltransferase KRE2): null, systematic mutation set PMID:21193664
- LCB5 (sphinganine kinase LCB5): null, systematic mutation set PMID:21193664
- MEC3 (Mec3p): null, systematic mutation set PMID:21193664
- MET7 (tetrahydrofolate synthase): null, systematic mutation set PMID:21193664
- MNN10 (alpha-1,6-mannosyltransferase): null, systematic mutation set PMID:21193664
- MRP4 (mitochondrial 37S ribosomal protein uS2m MRP4): null, systematic mutation set PMID:21193664
- MSD1 (aspartate--tRNA ligase MSD1): null, systematic mutation set PMID:21193664
- MSE1 (glutamate--tRNA ligase MSE1): null, systematic mutation set PMID:21193664
- MSK1 (lysine--tRNA ligase MSK1): null, systematic mutation set PMID:21193664
- MSR1 (arginine--tRNA ligase MSR1): null, systematic mutation set PMID:21193664
- MST1 (threonine--tRNA ligase MST1): null, systematic mutation set PMID:21193664
- MSY1 (tyrosine--tRNA ligase MSY1): null, systematic mutation set PMID:21193664
- PHO80 (Pho80p): null, systematic mutation set PMID:21193664
- PHO85 (cyclin-dependent serine/threonine-protein kinase PHO85): null, systematic mutation set PMID:21193664
- PPA2 (inorganic diphosphatase PPA2): null, systematic mutation set PMID:21193664
- PRO1 (glutamate 5-kinase): null, systematic mutation set PMID:21193664
- QCR7 (ubiquinol--cytochrome-c reductase subunit 7): null, systematic mutation set PMID:21193664
- QCR8 (ubiquinol--cytochrome-c reductase subunit 8): null, systematic mutation set PMID:21193664
- RNR4 (ribonucleotide-diphosphate reductase subunit RNR4): null, systematic mutation set PMID:21193664
- RPB4 (DNA-directed RNA polymerase II subunit RPB4): null, systematic mutation set PMID:21193664
- RPL42A (60S ribosomal protein eL42 RPL42A): null, systematic mutation set PMID:21193664
- RPL6A (60S ribosomal protein eL6 RPL6A): null, systematic mutation set PMID:21193664
- RSM7 (mitochondrial 37S ribosomal protein uS7m RSM7): null, systematic mutation set PMID:21193664
- SLM5 (asparagine--tRNA ligase SLM5): null, systematic mutation set PMID:21193664
- TAF14 (TATA-binding protein-associated factor TAF14): null, systematic mutation set PMID:21193664
- TFB5 (TFIIH complex subunit TFB5): null, systematic mutation set PMID:21193664
- TOM1 (E3 ubiquitin-protein ligase TOM1): null, systematic mutation set PMID:21193664
- VMA13 (H(+)-transporting V1 sector ATPase subunit H): null, systematic mutation set PMID:21193664
- VMA16 (H(+)-transporting V0 sector ATPase subunit c''): null, systematic mutation set PMID:21193664
- VMA2 (H(+)-transporting V1 sector ATPase subunit B): null, systematic mutation set PMID:21193664
- VMA3 (H(+)-transporting V0 sector ATPase subunit c): null, systematic mutation set PMID:21193664
- VMA5 (H(+)-transporting V1 sector ATPase subunit C): null, systematic mutation set PMID:21193664
- VMA6 (H(+)-transporting V0 sector ATPase subunit d): null, systematic mutation set PMID:21193664
- VMA7 (H(+)-transporting V1 sector ATPase subunit F): null, systematic mutation set PMID:21193664
- VMA8 (H(+)-transporting V1 sector ATPase subunit D): null, systematic mutation set PMID:21193664
